GO term: eye photoreceptor cell development
Species: Mus musculus
Database: Gene Ontology annotations
Description: Development of a photoreceptor, a sensory cell in the eye that reacts to the presence of light. They usually contain a pigment that undergoes a chemical change when light is absorbed, thus stimulating a nerve.
Identifier: GO:0042462
Parent terms: is a photoreceptor cell development; part of eye photoreceptor cell differentiation
Child terms with annotated genes: retinal rod cell development (14); retinal cone cell development (16)
Aspect: biological process
Evidence codes: IBA biological aspect of ancestor; IDA direct assay; IEA electronic annotation; IMP mutant phenotype; ISO sequence orthology; ISS sequence or structural similarity

Genes annotated directly (23):
- Pax6 (paired box 6): acts upstream of or within, IMP PMID:12648492
- Fscn2 (fascin actin-bundling protein 2): acts upstream of or within, IMP (occurs in photoreceptor layer; results in development of photoreceptor cell) PMID:16043865
- Dzank1 (double zinc ribbon and ankyrin repeat domains 1): involved in, IBA
- Gngt1 (guanine nucleotide binding protein (G protein), gamma transducing activity polypeptide 1): acts upstream of or within, IMP PMID:18367617
- Rorb (RAR-related orphan receptor beta): involved in, IMP PMID:16574740
- Prkci (protein kinase C, iota): acts upstream of or within, IMP (occurs in photoreceptor layer; results in development of eye photoreceptor cell) PMID:16267237
- Th (tyrosine hydroxylase): involved in, IMP PMID:16445854
- Pdgfb (platelet derived growth factor subunit B): acts upstream of or within, IMP PMID:25224828
- Prdm1 (PR domain containing 1, with ZNF domain): acts upstream of or within, IMP PMID:20463215; IMP (occurs in retina; results in development of eye photoreceptor cell) PMID:20463215
- Tulp1 (TUB like protein 1): involved in, IMP PMID:19218615
- Rpgrip1 (retinitis pigmentosa GTPase regulator interacting protein 1): acts upstream of or within, IMP PMID:12651948
- Mfrp (membrane frizzled-related protein): acts upstream of or within, IMP PMID:21052544
- Rpgr (retinitis pigmentosa GTPase regulator): acts upstream of or within, IMP PMID:12651948 | involved in, IMP PMID:38536817
- Crb1 (crumbs family member 1, photoreceptor morphogenesis associated): acts upstream of or within, IMP (occurs in retina; results in development of photoreceptor cell) PMID:12915475; IMP (results in development of photoreceptor cell) PMID:21052544 | involved in, IEA
- Olfm3 (olfactomedin 3): involved in, ISO; IEA
- Gnat1 (G protein subunit alpha transducin 1): acts upstream of or within, IMP PMID:16249514 | involved in, IEA
- Cep290 (centrosomal protein 290): involved in, ISS
- Gnat2 (G protein subunit alpha transducin 2): involved in, IEA
- Ahi1 (Abelson helper integration site 1): involved in, IDA PMID:20081859
- Crb2 (crumbs family member 2): involved in, IEA
- Vegfa (vascular endothelial growth factor A): acts upstream of or within, IMP (occurs in retina; results in development of photoreceptor cell) PMID:16251428
- Nr2e3 (nuclear receptor subfamily 2, group E, member 3): acts upstream of or within, IMP PMID:21052544
- Rdh13 (retinol dehydrogenase 13 (all-trans and 9-cis)): acts upstream of or within, IMP PMID:22605914 | involved in, IBA

Shown not to apply (1):
- Gabrr2 (gamma-aminobutyric acid type A receptor subunit rho 2): acts upstream of or within, IMP PMID:12019334

Further genes annotated to more specific terms (23):
- Alms1 (ALMS1, centrosome and basal body associated)
- Bbs4 (Bardet-Biedl syndrome 4)
- Bhlhe23 (basic helix-loop-helix family, member e23)
- Cabp4 (calcium binding protein 4)
- Ccdc66 (coiled-coil domain containing 66)
- Cfh (complement component factor h)
- Cnga3 (cyclic nucleotide gated channel alpha 3)
- Dio3 (deiodinase, iodothyronine type III)
- Hcn1 (hyperpolarization activated cyclic nucleotide gated potassium channel 1)
- Mir124a-1 (microRNA 124a-1)
- Mir124a-2 (microRNA 124a-2)
- Mir182 (microRNA 182)
- Mir183 (microRNA 183)
- Mir96 (microRNA 96)
- Naglu (alpha-N-acetylglucosaminidase (Sanfilippo disease IIIB))
- Nrl (neural retina leucine zipper gene)
- Ntrk2 (neurotrophic tyrosine kinase, receptor, type 2)
- Pde6c (phosphodiesterase 6C, cGMP specific, cone, alpha prime)
- Rp1 (retinitis pigmentosa 1 (human))
- Samd11 (sterile alpha motif domain containing 11)
- Samd7 (sterile alpha motif domain containing 7)
- Thy1 (thymus cell antigen 1, theta)
- Trpm1 (transient receptor potential cation channel, subfamily M, member 1)
